Organism: Homo sapiens
Source: Enrichr library Orphanet Augmented 2021
Set type: genes associated with a disease
Resource: http://www.orphadata.org/

Genes (101):
- PLSCR4 (phospholipid scramblase 4)
- DLC1 (DLC1 Rho GTPase activating protein)
- AC013461
- UGGT2 (UDP-glucose glycoprotein glucosyltransferase 2)
- DCAF6 (DDB1 and CUL4 associated factor 6)
- SYNC (syncoilin, intermediate filament protein)
- TNS1 (tensin 1)
- MGLL (monoglyceride lipase)
- KIFC3 (kinesin family member C3)
- UACA (uveal autoantigen with coiled-coil domains and ankyrin repeats)
- CPM (carboxypeptidase M)
- CTSL (cathepsin L)
- RHOQ (ras homolog family member Q)
- ARHGAP10 (Rho GTPase activating protein 10)
- FNDC3B (fibronectin type III domain containing 3B)
- AFAP1L1 (actin filament associated protein 1 like 1)
- PXDC1 (PX domain containing 1)
- EYA4 (EYA transcriptional coactivator and phosphatase 4)
- FABP4 (fatty acid binding protein 4)
- IGFBP7 (insulin like growth factor binding protein 7)
- CAST (calpastatin)
- KIF13A (kinesin family member 13A)
- EVI5 (ecotropic viral integration site 5)
- FNIP2 (folliculin interacting protein 2)
- STARD13 (StAR related lipid transfer domain containing 13)
- CCDC9B (coiled-coil domain containing 9B)
- TNS3 (tensin 3)
- UEVLD (UEV and lactate/malate dehyrogenase domains)
- CAV2 (caveolin 2)
- ADAM9 (ADAM metallopeptidase domain 9)
- SLC38A6 (solute carrier family 38 member 6)
- PLA2G4A (phospholipase A2 group IVA)
- SASH1 (SAM and SH3 domain containing 1)
- RNF217 (ring finger protein 217)
- ME1 (malic enzyme 1)
- ITPRIPL2 (ITPRIP like 2)
- FCHO2 (FCH and mu domain containing endocytic adaptor 2)
- MRAS (muscle RAS oncogene homolog)
- DAB2 (DAB adaptor protein 2)
- TM4SF1 (transmembrane 4 L six family member 1)
- CPED1 (cadherin like and PC-esterase domain containing 1)
- RHOBTB1 (Rho related BTB domain containing 1)
- CTSB (cathepsin B)
- PLD1 (phospholipase D1)
- GNS (glucosamine (N-acetyl)-6-sulfatase)
- RIN2 (Ras and Rab interactor 2)
- WDFY3 (WD repeat and FYVE domain containing 3)
- PROS1 (protein S)
- ABLIM3 (actin binding LIM protein family member 3)
- PDGFC (platelet derived growth factor C)
- GSN (gelsolin)
- TGM2 (transglutaminase 2)
- BICC1 (BicC family RNA binding protein 1)
- PRRG1 (proline rich and Gla domain 1)
- SGMS2 (sphingomyelin synthase 2)
- ARHGAP18 (Rho GTPase activating protein 18)
- ASAH1 (N-acylsphingosine amidohydrolase 1)
- TRIM63 (tripartite motif containing 63)
- BNC2 (basonuclin zinc finger protein 2)
- CYFIP1 (cytoplasmic FMR1 interacting protein 1)
- ECM1 (extracellular matrix protein 1)
- TIMP3 (TIMP metallopeptidase inhibitor 3)
- FEZ2 (fasciculation and elongation protein zeta 2)
- LAMB2 (laminin subunit beta 2)
- DUSP3 (dual specificity phosphatase 3)
- SAMD4A (sterile alpha motif domain containing 4A)
- OSBPL1A (oxysterol binding protein like 1A)
- BHLHE41 (basic helix-loop-helix family member e41)
- SPIRE1 (spire type actin nucleation factor 1)
- TMEM144 (transmembrane protein 144)
- BCAP29 (B cell receptor associated protein 29)
- GPNMB (glycoprotein nmb)
- LEPROT (leptin receptor overlapping transcript)
- PDLIM5 (PDZ and LIM domain 5)
- ZC3H12C (zinc finger CCCH-type containing 12C)
- CLIP1 (CAP-Gly domain containing linker protein 1)
- PMP22 (peripheral myelin protein 22)
- EPAS1 (endothelial PAS domain protein 1)
- TEX2 (testis expressed 2)
- MYOF (myoferlin)
- RASAL2 (RAS protein activator like 2)
- DZIP1L (DAZ interacting zinc finger protein 1 like)
- MITF (melanocyte inducing transcription factor)
- SYTL4 (synaptotagmin like 4)
- PDK4 (pyruvate dehydrogenase kinase 4)
- CD109 (CD109 molecule)
- FAM114A1 (family with sequence similarity 114 member A1)
- PPP2R3A (protein phosphatase 2 regulatory subunit B''alpha)
- EMP1 (epithelial membrane protein 1)
- SEMA3C (semaphorin 3C)
- ITGB5 (integrin subunit beta 5)
- TBC1D12 (TBC1 domain family member 12)
- ITGAV (integrin subunit alpha V)
- LHFPL2 (LHFPL tetraspan subfamily member 2)
- ZFYVE16 (zinc finger FYVE-type containing 16)
- MSRB3 (methionine sulfoxide reductase B3)
- GASK1B (golgi associated kinase 1B)
- LRP12 (LDL receptor related protein 12)
- ASPH (aspartate beta-hydroxylase)
- PGM5 (phosphoglucomutase 5)
- NRP1 (neuropilin 1)

Set: MITF-related melanoma and renal cell carcinoma predisposition syndrome ORPHA:293822
